Organism: Caenorhabditis elegans
Source: Gene Ontology annotations
Aspect: biological process
Evidence codes: IBA biological aspect of ancestor

Genes annotated directly (2):
- abhd-3.1 (AB hydrolase-1 domain-containing protein): involved in, IBA
- abhd-3.2 (AB hydrolase-1 domain-containing protein;Protein abhd-3.2): involved in, IBA

GO term: medium-chain fatty acid biosynthetic process
The chemical reactions and pathways resulting in the formation of a medium-chain fatty acid. A medium-chain fatty acid has an aliphatic tail containing 6 to 12 carbons.
Identifier: GO:0051792
Synonyms: medium chain fatty acid biosynthesis; medium chain fatty acid biosynthetic process; medium-chain fatty acid anabolism; medium-chain fatty acid biosynthesis; medium-chain fatty acid formation; medium-chain fatty acid synthesis
Parent terms: is a fatty acid biosynthetic process; is a medium-chain fatty acid metabolic process
